Organism: Danio rerio
Source: Alliance of Genome Resources curated wild-type expression (part 1 of 2)
Aspect: zebrafish anatomy

Genes expressed here (378):
- atp2a2a: (Segmentation:10-13 somites, RNA in situ); (Segmentation:5-9 somites, RNA in situ); 1 more
- prdm1a: (Segmentation:10-13 somites, RNA in situ); (Segmentation:1-4 somites, RNA in situ); 2 more
- kdelr3: (Segmentation:1-4 somites, RNA in situ); (Segmentation:5-9 somites, RNA in situ); 1 more
- sb:cb1091: (Segmentation:5-9 somites, RNA in situ); (Segmentation:1-4 somites, RNA in situ); 1 more
- tm9sf1 (transmembrane 9 superfamily member 1): (Segmentation:1-4 somites, RNA in situ); (Segmentation:10-13 somites, RNA in situ); 1 more
- alg9: (Segmentation:1-4 somites, RNA in situ); (Segmentation:10-13 somites, RNA in situ); 1 more
- uap1: (Segmentation:10-13 somites, RNA in situ); (Segmentation:1-4 somites, RNA in situ); 1 more
- dusp14: (Segmentation:5-9 somites, RNA in situ); (Segmentation:1-4 somites, RNA in situ); 1 more
- ccdc86: (Segmentation:10-13 somites, RNA in situ); (Segmentation:1-4 somites, RNA in situ); 1 more
- cpne1 (copine I): (Segmentation:10-13 somites, RNA in situ); (Segmentation:5-9 somites, RNA in situ); 1 more
- sec23a: (Segmentation:5-9 somites, RNA in situ); (Segmentation:10-13 somites, RNA in situ); 1 more
- pik3c2b: (Segmentation:10-13 somites, RNA in situ); (Segmentation:5-9 somites, RNA in situ); 1 more
- rnd1a: (Segmentation:1-4 somites, RNA in situ); (Segmentation:5-9 somites, RNA in situ); 1 more
- tagln2 (transgelin 2): (Segmentation:10-13 somites, RNA in situ); (Segmentation:5-9 somites, RNA in situ); 1 more
- im:7159607: (Segmentation:1-4 somites, RNA in situ); (Segmentation:5-9 somites, RNA in situ); 1 more
- polr3gla: (Segmentation:5-9 somites, RNA in situ); (Segmentation:10-13 somites, RNA in situ); 1 more
- mctp2b: (Segmentation:1-4 somites, RNA in situ); (Segmentation:5-9 somites, RNA in situ); 1 more
- hyou1: (Segmentation:5-9 somites, RNA in situ); (Segmentation:10-13 somites, RNA in situ); 1 more
- zgc:92380 (zgc:92380): (Segmentation:10-13 somites, RNA in situ); (Segmentation:1-4 somites, RNA in situ); 1 more
- vasna (vasorin a): (Segmentation:5-9 somites, RNA in situ) PMID:16125671
- edem1: (Segmentation:1-4 somites, RNA in situ); (Segmentation:5-9 somites, RNA in situ); 1 more
- mapk12a (mitogen-activated protein kinase 12a): (Segmentation:5-9 somites, RNA in situ); (Segmentation:10-13 somites, RNA in situ); 1 more
- tcf25 (TCF25 ribosome quality control complex subunit): (Segmentation:5-9 somites, RNA in situ); (Segmentation:10-13 somites, RNA in situ); 1 more
- homeza: (Segmentation:5-9 somites, RNA in situ); (Segmentation:1-4 somites, RNA in situ); 1 more
- sgsm3: (Segmentation:1-4 somites, RNA in situ); (Segmentation:10-13 somites, RNA in situ); 1 more
- si:ch211-226m16.2: (Segmentation:10-13 somites, RNA in situ); (Segmentation:1-4 somites, RNA in situ); 1 more
- dusp4: (Segmentation:10-13 somites, RNA in situ); (Segmentation:5-9 somites, RNA in situ); 1 more
- rrbp1a: (Segmentation:10-13 somites, RNA in situ); (Segmentation:1-4 somites, RNA in situ); 1 more
- six3b (SIX homeobox 3b): (Gastrula:Bud, RNA in situ) PMID:38378191; (Segmentation:1-4 somites, RNA in situ) PMID:38378191
- aifm1: (Segmentation:1-4 somites, RNA in situ); (Segmentation:5-9 somites, RNA in situ); 1 more
- copb2 (coat protein complex I subunit beta 2): (Segmentation:10-13 somites, RNA in situ); (Segmentation:1-4 somites, RNA in situ); 1 more
- ahcyl1: (Segmentation:1-4 somites, RNA in situ); (Segmentation:5-9 somites, RNA in situ); 1 more
- mpi: (Segmentation:5-9 somites, RNA in situ); (Segmentation:1-4 somites, RNA in situ); 1 more
- lman1: (Segmentation:5-9 somites, RNA in situ); (Segmentation:1-4 somites, RNA in situ); 1 more
- gadd45ga: (Segmentation:10-13 somites, RNA in situ); (Segmentation:5-9 somites, RNA in situ); 1 more
- lims1: (Segmentation:5-9 somites, RNA in situ); (Segmentation:1-4 somites, RNA in situ); 1 more
- sox9b: (Segmentation:10-13 somites, RNA in situ); (Segmentation:1-4 somites, RNA in situ); 1 more
- chid1: (Segmentation:1-4 somites, RNA in situ); (Segmentation:10-13 somites, RNA in situ); 1 more
- pdxdc1 (pyridoxal-dependent decarboxylase domain containing 1): (Segmentation:10-13 somites, RNA in situ); (Segmentation:1-4 somites, RNA in situ); 1 more
- cited4b: (Gastrula:Bud, RNA in situ) PMID:23789100; (Segmentation:10-13 somites, RNA in situ); 2 more
- hexa: (Segmentation:10-13 somites, RNA in situ); (Segmentation:5-9 somites, RNA in situ); 1 more
- cyth1b (cytohesin 1b): (Segmentation:5-9 somites, RNA in situ); (Segmentation:10-13 somites, RNA in situ); 1 more
- isl1a: (Segmentation:14-19 somites, RNA in situ) PMID:21124961; (Segmentation:10-13 somites, RNA in situ) PMID:31312422; 8 more
- tent5ba: (Segmentation:10-13 somites, RNA in situ); (Segmentation:1-4 somites, RNA in situ); 1 more
- gtpbp1l: (Segmentation:10-13 somites, RNA in situ); (Segmentation:1-4 somites, RNA in situ); 1 more
- im:7150401: (Segmentation:1-4 somites, RNA in situ); (Segmentation:10-13 somites, RNA in situ); 1 more
- eif3jb: (Segmentation:10-13 somites, RNA in situ); (Segmentation:5-9 somites, RNA in situ); 1 more
- klf17: (Segmentation:1-4 somites, RNA in situ); (Segmentation:1-4 somites, RNA in situ) PMID:16222715; 6 more
- pank1b: (Segmentation:10-13 somites, RNA in situ); (Segmentation:1-4 somites, RNA in situ); 1 more
- bhik: (Segmentation:10-13 somites, RNA in situ); (Segmentation:5-9 somites, RNA in situ); 1 more
- slc5a2: (Segmentation:10-13 somites, RNA in situ); (Segmentation:1-4 somites, RNA in situ); 1 more
- selenom (selenoprotein M): (Segmentation:1-4 somites, RNA in situ); (Segmentation:5-9 somites, RNA in situ); 1 more
- anxa11a: (Segmentation:10-13 somites, RNA in situ); (Segmentation:5-9 somites, RNA in situ); 1 more
- surf4l: (Segmentation:5-9 somites, RNA in situ); (Segmentation:10-13 somites, RNA in situ); 1 more
- col15a1a: (Segmentation:1-4 somites, RNA in situ); (Segmentation:5-9 somites, RNA in situ); 1 more
- dsela: (Segmentation:1-4 somites, RNA in situ) PMID:25793894
- kiaa0513: (Segmentation:1-4 somites, RNA in situ); (Segmentation:5-9 somites, RNA in situ); 1 more
- dnajb11: (Segmentation:1-4 somites, RNA in situ); (Segmentation:5-9 somites, RNA in situ); 1 more
- hsp90aa1.2: (Segmentation:1-4 somites, RNA in situ); (Segmentation:10-13 somites, RNA in situ); 1 more
- ets1: (Segmentation:1-4 somites, RNA in situ); (Segmentation:5-9 somites, RNA in situ); 1 more
- rep15: (Segmentation:10-13 somites, RNA in situ); (Segmentation:1-4 somites, RNA in situ); 1 more
- gsc: (Segmentation:5-9 somites, RNA in situ) PMID:31312422; (Segmentation:5-9 somites, RNA in situ); 6 more
- ccne1: (Segmentation:10-13 somites, RNA in situ); (Segmentation:5-9 somites, RNA in situ); 1 more
- arfip2a: (Segmentation:10-13 somites, RNA in situ); (Segmentation:1-4 somites, RNA in situ); 1 more
- cldn7b: (Segmentation:10-13 somites, RNA in situ); (Segmentation:1-4 somites, RNA in situ); 1 more
- syvn1: (Segmentation:10-13 somites, RNA in situ); (Segmentation:1-4 somites, RNA in situ); 1 more
- dnttip2: (Segmentation:5-9 somites, RNA in situ); (Segmentation:10-13 somites, RNA in situ); 1 more
- trmt1 (tRNA methyltransferase 1): (Segmentation:10-13 somites, RNA in situ); (Segmentation:5-9 somites, RNA in situ); 1 more
- mybbp1a: (Segmentation:5-9 somites, RNA in situ); (Segmentation:1-4 somites, RNA in situ); 1 more
- pmm2: (Segmentation:5-9 somites, RNA in situ); (Segmentation:1-4 somites, RNA in situ); 1 more
- hs3st3b1b: (Segmentation:5-9 somites, RNA in situ) PMID:17075882; (Segmentation:14-19 somites, RNA in situ) PMID:17075882
- ufm1: (Segmentation:10-13 somites, RNA in situ); (Segmentation:5-9 somites, RNA in situ); 1 more
- zgc:136493: (Segmentation:1-4 somites, RNA in situ); (Segmentation:5-9 somites, RNA in situ); 1 more
- cd276: (Segmentation:10-13 somites, RNA in situ); (Segmentation:1-4 somites, RNA in situ); 1 more
- lurap1l: (Segmentation:1-4 somites, RNA in situ); (Segmentation:5-9 somites, RNA in situ); 1 more
- ogdha: (Segmentation:10-13 somites, RNA in situ); (Segmentation:1-4 somites, RNA in situ); 1 more
- tram1: (Segmentation:1-4 somites, RNA in situ); (Segmentation:10-13 somites, RNA in situ); 1 more
- pprc1: (Segmentation:1-4 somites, RNA in situ); (Segmentation:10-13 somites, RNA in situ); 1 more
- ufsp2: (Segmentation:5-9 somites, RNA in situ); (Segmentation:1-4 somites, RNA in situ); 1 more
- cnfn: (Segmentation:1-4 somites, RNA in situ); (Segmentation:5-9 somites, RNA in situ); 1 more
- ostc: (Segmentation:10-13 somites, RNA in situ); (Segmentation:1-4 somites, RNA in situ); 1 more
- ap1s1: (Segmentation:1-4 somites, RNA in situ); (Segmentation:5-9 somites, RNA in situ); 1 more
- zgc:66433: (Segmentation:5-9 somites, RNA in situ); (Segmentation:1-4 somites, RNA in situ); 1 more
- stx3b: (Segmentation:5-9 somites, RNA in situ); (Segmentation:1-4 somites, RNA in situ); 1 more
- slc17a9b: (Segmentation:5-9 somites, RNA in situ); (Segmentation:10-13 somites, RNA in situ); 1 more
- tenm3: (Segmentation:1-4 somites, RNA in situ); (Segmentation:10-13 somites, RNA in situ); 1 more
- mmp15b: (Segmentation:1-4 somites, RNA in situ) PMID:22684036
- ggcx: (Segmentation:5-9 somites, RNA in situ); (Segmentation:1-4 somites, RNA in situ); 1 more
- unc45a: (Segmentation:1-4 somites, RNA in situ) PMID:18462713
- rab11al (RAB11a, member RAS oncogene family, like): (Segmentation:5-9 somites, RNA in situ); (Segmentation:1-4 somites, RNA in situ); 1 more
- slc25a24: (Segmentation:10-13 somites, RNA in situ); (Segmentation:5-9 somites, RNA in situ); 1 more
- ppp1r37 (protein phosphatase 1, regulatory subunit 37): (Segmentation:5-9 somites, RNA in situ); (Segmentation:10-13 somites, RNA in situ); 1 more
- tfe3b: (Segmentation:10-13 somites, RNA in situ) PMID:21932325; (Segmentation:5-9 somites, RNA in situ) PMID:21932325; 1 more
- ttll10: (Segmentation:1-4 somites, RNA in situ); (Segmentation:10-13 somites, RNA in situ); 1 more
- si:ch73-7i4.2: (Segmentation:1-4 somites, RNA in situ); (Segmentation:5-9 somites, RNA in situ); 1 more
- rasl11a: (Segmentation:1-4 somites, RNA in situ); (Segmentation:5-9 somites, RNA in situ); 1 more
- atp5if1b (ATP synthase inhibitory factor subunit 1b): (Segmentation:1-4 somites, RNA in situ); (Segmentation:5-9 somites, RNA in situ); 1 more
- foxa: (Segmentation:10-13 somites, RNA in situ) PMID:9683740
- amotl2a: (Segmentation:1-4 somites, RNA in situ) PMID:17293535
- sb:cb1050: (Segmentation:1-4 somites, RNA in situ); (Segmentation:10-13 somites, RNA in situ); 1 more
- npdc1a: (Segmentation:1-4 somites, RNA in situ); (Segmentation:10-13 somites, RNA in situ); 1 more
- clic2: (Segmentation:5-9 somites, RNA in situ); (Segmentation:1-4 somites, RNA in situ); 1 more
- foxa3: (Gastrula:Bud, immunohistochemistry) PMID:9007235; (Segmentation:10-13 somites, RNA in situ) PMID:18327772
- esrp2 (epithelial splicing regulatory protein 2): (Segmentation:1-4 somites, RNA in situ); (Segmentation:5-9 somites, RNA in situ); 2 more
- stk10: (Segmentation:10-13 somites, RNA in situ); (Segmentation:5-9 somites, RNA in situ); 1 more
- ppp3cca: (Segmentation:1-4 somites, RNA in situ); (Segmentation:5-9 somites, RNA in situ); 1 more
- reep5: (Segmentation:1-4 somites, RNA in situ); (Segmentation:10-13 somites, RNA in situ); 1 more
- xbp1: (Segmentation:5-9 somites, RNA in situ); (Segmentation:5-9 somites, RNA in situ) PMID:11685580; 2 more
- ap3m1: (Segmentation:5-9 somites, RNA in situ); (Segmentation:10-13 somites, RNA in situ); 1 more
- dbx1a: (Segmentation:5-9 somites, RNA in situ) PMID:7907015
- dynll2a (dynein, light chain, LC8-type 2a): (Segmentation:1-4 somites, RNA in situ); (Segmentation:10-13 somites, RNA in situ); 1 more
- lrrc8da: (Segmentation:1-4 somites, RNA in situ); (Segmentation:5-9 somites, RNA in situ); 1 more
- slit3: (Gastrula:Bud, RNA in situ) PMID:11161558
- tmem161a: (Segmentation:10-13 somites, RNA in situ); (Segmentation:1-4 somites, RNA in situ); 1 more
- ugp2b (UDP-glucose pyrophosphorylase 2b): (Segmentation:5-9 somites, RNA in situ); (Segmentation:10-13 somites, RNA in situ); 1 more
- btg2: (Segmentation:10-13 somites, RNA in situ); (Segmentation:5-9 somites, RNA in situ); 1 more
- calr: (Segmentation:5-9 somites, RNA in situ); (Segmentation:1-4 somites, RNA in situ); 1 more
- sh3gl2a: (Segmentation:5-9 somites, RNA in situ); (Segmentation:10-13 somites, RNA in situ); 1 more
- hspa5: (Segmentation:5-9 somites, RNA in situ); (Gastrula:Bud, RNA in situ); 2 more
- lft1: (Segmentation:5-9 somites, RNA in situ) PMID:10375514; (Segmentation:1-4 somites, RNA in situ) PMID:10375514
- sec22ba: (Segmentation:10-13 somites, RNA in situ); (Segmentation:5-9 somites, RNA in situ); 1 more
- lmbrd2a: (Segmentation:5-9 somites, RNA in situ); (Segmentation:1-4 somites, RNA in situ); 1 more
- ftsj3: (Segmentation:1-4 somites, RNA in situ); (Segmentation:10-13 somites, RNA in situ); 1 more
- selenof: (Segmentation:5-9 somites, RNA in situ); (Segmentation:1-4 somites, RNA in situ); 1 more
- ppib (peptidylprolyl isomerase B (cyclophilin B)): (Segmentation:1-4 somites, RNA in situ); (Segmentation:10-13 somites, RNA in situ); 1 more
- naprt: (Segmentation:5-9 somites, RNA in situ); (Segmentation:10-13 somites, RNA in situ); 1 more
- rdh8a: (Segmentation:10-13 somites, RNA in situ); (Segmentation:1-4 somites, RNA in situ); 1 more
- fmnl2a: (Gastrula:Bud, RNA in situ) PMID:23072729
- kirrel2: (Segmentation:10-13 somites, RNA in situ); (Segmentation:5-9 somites, RNA in situ); 1 more
- b4galt5: (Gastrula:Bud, RNA in situ) PMID:16672343
- mical2b: (Segmentation:5-9 somites, RNA in situ); (Segmentation:1-4 somites, RNA in situ); 1 more
- rrbp1b: (Segmentation:1-4 somites, RNA in situ); (Segmentation:5-9 somites, RNA in situ); 1 more
- arl1: (Segmentation:10-13 somites, RNA in situ); (Segmentation:1-4 somites, RNA in situ); 1 more
- tcf7 (transcription factor 7): (Segmentation:5-9 somites, RNA in situ) PMID:15765502
- tmem45a (transmembrane protein 45a): (Segmentation:5-9 somites, RNA in situ); (Segmentation:10-13 somites, RNA in situ); 1 more
- quob: (Segmentation:10-13 somites, RNA in situ); (Segmentation:5-9 somites, RNA in situ); 1 more
- lmo4b (LIM domain only 4b): (Segmentation:10-13 somites, RNA in situ); (Segmentation:1-4 somites, RNA in situ); 1 more
- pdap1b (pdgfa associated protein 1b): (Segmentation:1-4 somites, RNA in situ); (Segmentation:5-9 somites, RNA in situ); 1 more
- slc31a2: (Segmentation:10-13 somites, RNA in situ); (Segmentation:1-4 somites, RNA in situ); 1 more
- sidt2: (Segmentation:5-9 somites, RNA in situ); (Segmentation:10-13 somites, RNA in situ); 1 more
- im:7148223: (Segmentation:1-4 somites, RNA in situ); (Segmentation:5-9 somites, RNA in situ); 1 more
- pacsin2: (Segmentation:1-4 somites, RNA in situ); (Segmentation:10-13 somites, RNA in situ); 1 more
- mvp: (Segmentation:5-9 somites, RNA in situ); (Segmentation:1-4 somites, RNA in situ); 1 more
- ckbb: (Segmentation:1-4 somites, RNA in situ); (Segmentation:10-13 somites, RNA in situ); 1 more
- rxrga (retinoid x receptor, gamma a): (Segmentation:1-4 somites, RNA in situ); (Segmentation:10-13 somites, RNA in situ); 1 more
- jmjd7: (Segmentation:1-4 somites, RNA in situ); (Segmentation:5-9 somites, RNA in situ); 1 more
- im:7142863: (Segmentation:1-4 somites, RNA in situ); (Segmentation:10-13 somites, RNA in situ); 1 more
- arrdc1a: (Segmentation:5-9 somites, RNA in situ); (Segmentation:1-4 somites, RNA in situ); 1 more
- calm2a (calmodulin 2a (phosphorylase kinase, delta)): (Segmentation:1-4 somites, RNA in situ); (Segmentation:10-13 somites, RNA in situ); 1 more
- ap2m1a: (Segmentation:1-4 somites, RNA in situ); (Segmentation:5-9 somites, RNA in situ); 1 more
- krtcap2: (Segmentation:10-13 somites, RNA in situ); (Segmentation:1-4 somites, RNA in situ); 1 more
- ptpn2b: (Segmentation:1-4 somites, RNA in situ); (Segmentation:5-9 somites, RNA in situ); 1 more
- tjp3 (tight junction protein 3): (Segmentation:1-4 somites, RNA in situ); (Segmentation:10-13 somites, RNA in situ); 1 more
- pcdh10b (protocadherin 10b): (Gastrula:Bud, RNA in situ); (Segmentation:10-13 somites, RNA in situ); 2 more
- hectd3: (Segmentation:1-4 somites, RNA in situ); (Segmentation:5-9 somites, RNA in situ); 1 more
- ddost: (Segmentation:10-13 somites, RNA in situ); (Segmentation:5-9 somites, RNA in situ); 1 more
- zgc:100829: (Segmentation:5-9 somites, RNA in situ); (Segmentation:1-4 somites, RNA in situ); 1 more
- csrp1a: (Segmentation:14-19 somites, RNA in situ) PMID:17592114; (Segmentation:1-4 somites, RNA in situ); 4 more
- dgcr2: (Segmentation:5-9 somites, RNA in situ); (Segmentation:1-4 somites, RNA in situ); 1 more
- kita: (Segmentation:10-13 somites, RNA in situ); (Segmentation:5-9 somites, RNA in situ); 1 more
- gid8b: (Segmentation:5-9 somites, RNA in situ); (Segmentation:1-4 somites, RNA in situ); 1 more
- ephb3a: (Gastrula:Bud, RNA in situ) PMID:8149909
- rabl6a: (Segmentation:10-13 somites, RNA in situ); (Segmentation:1-4 somites, RNA in situ); 1 more
- im:6910558: (Segmentation:5-9 somites, RNA in situ); (Segmentation:1-4 somites, RNA in situ); 1 more
- serp1: (Segmentation:10-13 somites, RNA in situ); (Segmentation:1-4 somites, RNA in situ); 1 more
- dnajc3a: (Segmentation:10-13 somites, RNA in situ); (Segmentation:1-4 somites, RNA in situ); 1 more
- daam1b: (Segmentation:10-13 somites, RNA in situ); (Segmentation:5-9 somites, RNA in situ); 1 more
- pak1: (Segmentation:5-9 somites, RNA in situ); (Segmentation:1-4 somites, RNA in situ); 1 more
- foxe3: (Segmentation:10-13 somites, RNA in situ) PMID:18327772; (Segmentation:1-4 somites, RNA in situ) PMID:18327772; 1 more
- calr3a (calreticulin 3a): (Segmentation:5-9 somites, RNA in situ); (Segmentation:10-13 somites, RNA in situ); 1 more
- slc4a2b (solute carrier family 4 member 2b): (Segmentation:10-13 somites, RNA in situ); (Segmentation:1-4 somites, RNA in situ); 1 more
- he1.1 (hatching enzyme 1, tandem duplicate 1): (Segmentation:1-4 somites, RNA in situ); (Segmentation:10-13 somites, RNA in situ); 2 more
- slc3a2b: (Segmentation:10-13 somites, RNA in situ); (Segmentation:5-9 somites, RNA in situ); 1 more
- sb:cb307: (Segmentation:1-4 somites, RNA in situ); (Segmentation:10-13 somites, RNA in situ); 1 more
- cers2b: (Segmentation:5-9 somites, RNA in situ) PMID:23203913
- im:7156727: (Segmentation:1-4 somites, RNA in situ); (Segmentation:10-13 somites, RNA in situ); 1 more
- mtr: (Segmentation:1-4 somites, RNA in situ); (Segmentation:10-13 somites, RNA in situ); 1 more
- dnajb9b: (Segmentation:5-9 somites, RNA in situ); (Segmentation:10-13 somites, RNA in situ); 1 more
- tmem17: (Segmentation:5-9 somites, RNA in situ); (Segmentation:10-13 somites, RNA in situ); 1 more
- pinx1 (PIN2 (TERF1) interacting telomerase inhibitor 1): (Segmentation:1-4 somites, RNA in situ); (Segmentation:10-13 somites, RNA in situ); 1 more
- bace2: (Segmentation:1-4 somites, RNA in situ); (Segmentation:10-13 somites, RNA in situ); 1 more
- mbpb: (Segmentation:1-4 somites, RNA in situ) PMID:24040667; (Segmentation:1-4 somites, RNA in situ); 2 more
- tbc1d15: (Segmentation:10-13 somites, RNA in situ); (Segmentation:5-9 somites, RNA in situ); 1 more
- tmed9: (Segmentation:1-4 somites, RNA in situ); (Segmentation:10-13 somites, RNA in situ); 1 more
- grtp1a: (Segmentation:1-4 somites, RNA in situ); (Segmentation:10-13 somites, RNA in situ); 1 more
- brf1a: (Segmentation:5-9 somites, RNA in situ); (Segmentation:10-13 somites, RNA in situ); 1 more

Structure: polster
The hatching gland rudiment at the time it underlies the forebrain during the early segmentation period.
Identifier: ZFA:0000058
Synonyms: pillow
Parent terms: is a anatomical entity; is a embryonic structure; part of prechordal plate
